Rectal neoplasm
Homo sapiens, Enrichr library Rare Diseases AutoRIF ARCHS4 Predictions

Set type: genes associated with a disease
Resource: https://amp.pharm.mssm.edu/geneshot/

Genes (200):
RNF169 SART1 ZC3H12A NACC1 NPLOC4 SOCS3 FAM120A ABTB2 VCP PI4K2B OGFR MAFG WDR81 LILRB4 SLC4A2 EIF4G1 MYO1E HNRNPUL1 NOP9 DCAF15 B4GALT5 IGF2R PACSIN2 PLCB3 BCL3
CLUH GATAD2A USP19 TM9SF3 MMP19 IRAK2 MOGS SP1 ZNRF2 HELZ2 ICAM1 NINJ1 DNM2 UPF1 INSIG1 TRIP12 TRAF1 PHRF1 TRRAP RAB35 ATP13A3 CARM1 MYO9B NUP98 CANT1
SLC15A3 NFKBIE GANAB PARP4 ABCC1 IL27 GCN1 SUPT6H USP12 SOCS1 SOD2 TMEM63B SEPTIN9 RELB ACIN1 FOSL2 BLTP2 SDF4 SQOR ANAPC2 TJP2 REXO1 PIM3 ADORA2A SBNO2
DHX38 HNRNPL CEBPB TATDN2 EHD4 TCF20 DUSP5 TLN1 GAK TNFAIP2 SNX9 PFKFB3 RNF19B NFKB1 ATXN2L SRCAP IL1B ABCD1 HNRNPU NECTIN2 PRRC2A CHMP4B SEC16A NFKB2 FBRS
LAMP1 NUP153 ADAR CYFIP1 ISY1-RAB43 SPSB1 IL1RN CCAR2 CH507-9B2.1 HTT GRAMD1A TBC1D2B RPTOR ETF1 CCR5 TRIP10 CXCL3 WDR1 GRN HIRA PRPF8 PTBP1 TRIM25 TOM1 APH1A
DHX37 NUCB1 UBR4 TRIM28 FLVCR2 CNOT1 PPP6R1 MAPKAPK2 KDM5C FLII EHD1 HMGXB3 PCNX3 DIDO1 INF2 INCENP INTS1 EPOP ZNF592 KDM2A SCAF1 AP1B1 SEC61A1 ERF XAB2
PTPN1 CCRL2 TAOK2 PLAUR SLAMF7 FURIN AMPD3 UBP1 LRRC59 CTSZ MAN2B1 SRC KHSRP ARHGEF2 GPR84 TICAM1 CD40 ZDHHC5 RAPGEF1 EIF3B HCFC1 UNC93B1 MYH9 HUWE1 GRINA
PLEKHM2 PPIF NUP205 CMTR1 ELL SPHK1 KHNYN ARHGEF11 SZRD1 MGAT1 IER3 SMG5 NIPAL4 ELF4 U2AF2 DHX58 DOT1L MSC LMNB1 CCDC71 TRAPPC10 N4BP1 SLC43A3 RIPK1 TNIP1
